Gene set: very-low-density lipoprotein particle assembly
Species: Homo sapiens
Database: Harmonizome dataset GO Biological Process Annotations 2015
Description: The aggregation and arrangement of proteins and lipids in the liver to form a very-low-density lipoprotein particle. (Gene Ontology, GO_0034379)
Link: http://amigo.geneontology.org/amigo/term/GO:0034379
Set type: biological process

Genes (8):
ACSL3 APOB APOC1 APOC3 DGAT1 FECH SOAT1 SOAT2
